CANT1 (calcium activated nucleotidase 1)
Homo sapiens, LncTarD

Positively regulated targets (3):
- FTX (FTX transcript, XIST regulator): Uveal melanoma, histone modification, cell metastasis(-); PMID 28330694
- JPX (JPX transcript, XIST activator): Uveal melanoma, histone modification, cell metastasis(-); PMID 28330694
- XIST (X inactive specific transcript): Uveal melanoma, cell metastasis(-); PMID 28330694
